Disease: Charcot-Marie-Tooth disease axonal type 2Z
Species: Xenopus laevis
Database: Alliance of Genome Resources disease annotations
Description: A Charcot-Marie-Tooth disease type 2 that has material basis in heterozygous mutation in the MORC2 gene on chromosome 22q12.
Identifier: DOID:0110181
Synonyms: Charcot-Marie-Tooth disease, axonal, autosomal dominant, type 2Z; CHARCOT-MARIE-TOOTH NEUROPATHY, TYPE 2Z; CMT2Z
Parent terms: is a Charcot-Marie-Tooth disease type 2; is a autosomal dominant disease
Evidence codes: IEA electronic annotation

Associated genes (2):
- morc2.L (MORC family CW-type zinc finger 2 L homeolog): implicated via orthology, IEA based on MORC2 (Hsa)
- morc2.S (MORC family CW-type zinc finger 2 S homeolog): implicated via orthology, IEA based on MORC2 (Hsa)
